# Inflammatory linear verrucous epidermal nevus

Organism: Homo sapiens
Source: Enrichr library Rare Diseases AutoRIF Gene Lists
Set type: genes associated with a disease
Resource: https://amp.pharm.mssm.edu/geneshot/

Genes (40):
KRT10 ICAM1 NSDHL MEPE GJA1 FGFR2 CD4 AIDA CFP TES SRI SCAP HRAS IGF1 KRT20 BRAF MKI67 CKAP4 CD2 MAL POLE PIK3CA AFP BCR NRAS
FGFR3 ITCH NES RAN KRAS ERBB2 ALB CPD HEYL PTH KRT1 PHLDA1 LARS1 LAT PCNA
